# resistance to chemicals: increased (oxythiamine chloride hydrochloride)

Organism: Saccharomyces cerevisiae S288C
Source: Saccharomyces Genome Database phenotype annotations

Genes whose perturbation gives this phenotype (1):
- YJR142W (uncharacterized protein): overexpression, classical genetics PMID:23834287

Parent terms: is a resistance to chemicals: increased
